# pb1f2

Organism: Homo sapiens
Source: Harmonizome dataset GeneRIF Biological Term Annotations
Set type: biological term
Association: gene-biological term associations from literature-supported statements describing functions of genes
Measurement: association by literature curation

Genes (9):
GNB2, SLC25A6, NLRP3, IFNB1, MIF, MAVS, PRKCA, MOAP1, VDAC1
